leukotriene biosynthetic process
Homo sapiens, Harmonizome dataset GO Biological Process Annotations 2025

The chemical reactions and pathways resulting in the formation of leukotriene, a pharmacologically active substance derived from a polyunsaturated fatty acid, such as arachidonic acid. (Gene Ontology, GO_0019370)

Link: http://amigo.geneontology.org/amigo/term/GO:0019370
Set type: biological process
Association: gene-biological process associations from curated gene annotations
Measurement: association by literature curation

Genes (18):
AIFM2 ALOX5 ALOX5AP GGT1 GGT5 GGT6 GGT7 GGTA1 GGTLC1 GGTLC2 GGTLC3 LTA4H LTC4S MGST2 MGST3 PLA2G1B PLA2G4A PLA2G5
